Gene set: ERI1
Species: Homo sapiens
Database: Harmonizome dataset Pathway Commons Protein-Protein Interactions
Description: exoribonuclease 1.  (NCBI Entrez Gene Database, 90459)
Link: http://www.ncbi.nlm.nih.gov/gene/90459
Set type: interacting protein
Association: protein-protein associations from low-throughput or high-throughput protein-protein interaction data
Measurement: association by data aggregation

Genes (459):
A1CF, ACLY, ADD1, ADD3, AIMP1, AIMP2, ALKBH2, ALYREF, API5, APTX, ARID3A, ARID3B, ASF1A, ASPH, ATF2, ATIC, AUH, AZU1, BCLAF1, BUD23, BYSL, C19orf53, C1QBP, CAPRIN1, CCDC59,
CDC5L, CELF1, CENPV, CHCHD1, CIRBP, CMAS, CMSS1, CNBP, COBLL1, CPSF1, CPSF2, CPSF6, CPSF7, CRYZ, CSDE1, CSTF2, CTNND1, CTSG, CWF19L1, DARS1, DAZAP1, DBR1, DCXR, DDB1, DDB2,
DDX1, DDX17, DDX18, DDX21, DDX3X, DDX3Y, DDX42, DDX5, DDX54, DDX55, DDX6, DECR1, DECR2, DHRS2, DHX15, DHX37, DHX9, DIS3, DIS3L2, DKC1, DNAJC9, DPY30, DR1, DRAP1, DRG1,
DTYMK, DUS3L, EFTUD2, EHHADH, EIF2AK2, EIF2S1, EIF2S2, EIF2S3, EIF3A, EIF3F, EIF4B, EIF4G1, EIF4H, ELAVL1, EMG1, EML4, EPB41L2, EPRS1, ESRP2, EWSR1, EXOSC4, EXOSC6, EXOSC7, FASTKD2, FBL,
FEN1, FN1, FOXK1, FTSJ3, FUBP1, FUBP3, FUS, FXR1, G3BP1, G3BP2, GAR1, GEMIN2, GEMIN5, GPATCH4, GRB7, GRSF1, GRWD1, GTF2B, GTF2E2, GTF2I, GUF1, H1-0, H1-10, H1-2, H1-3,
H1-4, H1-5, H3-3A, H4C6, HDLBP, HEXIM1, HEXIM2, HKDC1, HMGA1, HMGA2, HMGB1, HMGB2, HMGB3, HNRNPA0, HNRNPA1, HNRNPA2B1, HNRNPA3, HNRNPAB, HNRNPC, HNRNPD, HNRNPDL, HNRNPF, HNRNPH1, HNRNPH2, HNRNPH3,
HNRNPK, HNRNPL, HNRNPLL, HNRNPM, HNRNPR, HNRNPU, HP1BP3, HSCB, HSD17B8, HSDL2, HSPA1B, HSPA8, HSPA9, IGF2BP1, IGF2BP2, IGF2BP3, IK, ILF2, ILF3, IMP3, IMPDH2, ISY1, KARS1, KHDRBS1, KHSRP,
KIFC1, KPNB1, LAD1, LDHA, LIG3, LIN28B, LRPPRC, LRRC59, LSM1, LSM14A, LSM14B, LSM2, LSM3, LSM4, LSM6, LSM7, LUC7L, LUC7L2, LUC7L3, LYZ, MAP4, MARCKS, MARCKSL1, MARK2, MARS1,
MCM3, MCM5, METTL16, METTL17, MGME1, MICU1, MNDA, MOGS, MORF4L2, MPG, MPHOSPH10, MRM1, MRPL11, MRPL22, MRPS2, MRPS23, MRPS9, MSH2, MSH3, MSH6, MSI2, MTREX, MYBBP1A, NAA38, NELFB,
NFATC2IP, NME4, NMT1, NOA1, NOB1, NOLC1, NONO, NOP9, NPLOC4, NRF1, NSUN2, NSUN4, NUCLEOLIN, NUDT21, NXF1, PABPN1, PARP1, PATL1, PATZ1, PBXIP1, PCBP1, PCBP2, PCBP3, PDF, PECR,
PEG10, PEG3, PES1, PLK1, PLRG1, PNKP, POLB, POLD1, POLDIP3, POLG, POLR1C, POLR2E, POLR2H, POLR3A, POLR3B, POLR3C, POLR3D, POLR3E, POLR3F, POLRMT, POP5, POU2F1, PPP1CA, PRKDC, PRPF19,
PRPF31, PRRC2A, PSIP1, PSPC1, PTBP1, PTRH2, PUF60, PUS7, QARS, QKI, RALY, RAMAC, RARS1, RBM10, RBM12, RBM14, RBM15, RBM19, RBM27, RBM3, RBM39, RBM42, RBMS1, RBMX, RECQL,
REPIN1, RFC1, RFC2, RFC3, RFC4, RFC5, RNASE3, RNASEH1, RNMT, RPA1, RPA2, RPA3, RPL17, RPL19, RPL22, RPL23, RPL23A, RPL24, RPL26, RPL26L1, RPL27A, RPL3, RPL31, RPL32, RPL35,
RPL36A, RPL38, RPL4, RPL5, RPL8, RPP30, RPS10, RPS11, RPS12, RPS13, RPS14, RPS15A, RPS17, RPS18, RPS2, RPS23, RPS24, RPS25, RPS26, RPS27, RPS28, RPS29, RPS3, RPS3A, RPS4X,
RPS4Y1, RPS4Y2, RPS6, RPS7, RPS8, RPS9, RPUSD2, RRP12, RSL1D1, RTCA, RTCB, RTRAF, SART1, SATB1, SDAD1, SERBP1, SET, SF1, SF3A3, SF3B1, SF3B2, SF3B3, SFPQ, SGPL1, SLBP,
SLIRP, SMARCA5, SMARCAL1, SMARCC1, SMU1, SND1, SNRNP200, SNRPA1, SNRPB2, SNRPD1, SNRPD2, SNRPD3, SPATS2L, SREK1, SRP14, SRP9, SRRT, SRSF1, SRSF11, SRSF2, SRSF3, SRSF4, SRSF5, SRSF6, SRSF7,
SSB, SSBP1, SSRP1, STAU1, STRAP, STRBP, SUB1, SUPT5H, SYNCRIP, SYNE1, TAF15, TARDBP, TBL2, TFAM, TFB2M, TFPI, THAP11, THRAP3, TIA1, TIAL1, TMEM214, TOP1, TRA2A, TRA2B, TRIM25,
TRIM28, TRIM56, TRMT112, TRMT2A, TRMT6, TRMT61A, TSLIG2, TSLIG3A, TSLIG3B, TSLIG3C, TUBB, U2AF1, U2AF2, UBA52, UBAP2L, UBC, UPF1, USP10, USP39, USP7, XRCC1, XRCC5, XRCC6, XRN2, YBX1,
YBX3, YTHDF2, ZC2HC1A, ZC3H15, ZC3H4, ZC3HAV1, ZFP91, ZNF787, ZRANB2
